PRSS8
Homo sapiens, Harmonizome dataset Pathway Commons Protein-Protein Interactions

protease, serine, 8. This gene encodes a trypsinogen, which is a member of the trypsin family of serine proteases. This enzyme is highly expressed in prostate epithelia and is one of several proteolytic enzymes found in seminal fluid. The proprotein is cleaved to produce a light chain and a heavy chain which are associated by a disulfide bond. It is active on peptide linkages involving the carboxyl group of lysine or arginine. [provided by RefSeq, Jul 2008] (NCBI Entrez Gene Database, 5652)

Link: http://www.ncbi.nlm.nih.gov/gene/5652
Set type: interacting protein
Association: protein-protein associations from low-throughput or high-throughput protein-protein interaction data
Measurement: association by data aggregation

Genes (1):
- ATF7IP (activating transcription factor 7 interacting protein)
